GO term: pyrimidine deoxyribonucleoside monophosphate biosynthetic process
Species: Macaca mulatta
Database: Gene Ontology annotations
Description: The chemical reactions and pathways resulting in the formation of pyrimidine deoxynucleoside monophosphate, a compound consisting of a pyrimidine base linked to a deoxyribose sugar esterified with phosphate on the sugar.
Identifier: GO:0009177
Synonyms: pyrimidine deoxyribonucleoside monophosphate anabolism; pyrimidine deoxyribonucleoside monophosphate biosynthesis; pyrimidine deoxyribonucleoside monophosphate formation; pyrimidine deoxyribonucleoside monophosphate synthesis
Parent terms: is a pyrimidine nucleoside monophosphate biosynthetic process; is a deoxyribonucleoside monophosphate biosynthetic process; is a pyrimidine deoxyribonucleoside monophosphate metabolic process
Child terms with annotated genes: dUMP biosynthetic process (4); dTMP biosynthetic process (5)
Aspect: biological process
Evidence codes: IEA electronic annotation

Genes annotated directly (2):
- A0A5F7ZFW5: involved in, IEA
- DUT (deoxyuridine triphosphatase): involved in, IEA

Further genes annotated to more specific terms (6):
- A0A5F7ZE21
- DCTD (dCMP deaminase)
- RRM1 (ribonucleotide reductase catalytic subunit M1)
- SHMT1 (serine hydroxymethyltransferase 1)
- TK1 (thymidine kinase 1)
- TYMS (thymidylate synthetase)
